Etoposide
Homo sapiens, Harmonizome dataset HMDB Metabolites of Enzymes

A furonaphthodioxole that has formula C29H32O13. (Chemical Entities of Biological Interest Ontology, CHEBI_4911)

Link: http://www.hmdb.ca/metabolites/HMDB14911
Set type: metabolite
Association: protein-metabolite associations by manual literature curation
Measurement: association by literature curation

Genes (12):
- ABCB1 (ATP binding cassette subfamily B member 1)
- ABCC1 (ATP binding cassette subfamily C member 1 (ABCC1 blood group))
- ABCC2 (ATP binding cassette subfamily C member 2)
- ABCC3 (ATP binding cassette subfamily C member 3)
- ABCC6 (ATP binding cassette subfamily C member 6)
- ABCG2 (ATP binding cassette subfamily G member 2 (JR blood group))
- CYP1A2 (cytochrome P450 family 1 subfamily A member 2)
- CYP2C8 (cytochrome P450 family 2 subfamily C member 8)
- CYP2E1 (cytochrome P450 family 2 subfamily E member 1)
- CYP3A4 (cytochrome P450 family 3 subfamily A member 4)
- CYP3A5 (cytochrome P450 family 3 subfamily A member 5)
- TOP2A (DNA topoisomerase II alpha)
